Organism: Drosophila melanogaster
Source: FlyBase gene groups

Members (5):
HP1b, HP1c, HP1e, rhi, Su(var)205

Gene group: Heterochromatin protein 1 family (HP1)
Identifier: FBgg0000213
